# response to DNA damage checkpoint signaling

Organism: Canis lupus familiaris
Source: Gene Ontology annotations
Aspect: biological process
Evidence codes: IEA electronic annotation

A process that occurs in response to signals generated as a result of DNA damage checkpoint signaling.

Genes annotated directly (1):
- SMC1A (structural maintenance of chromosomes 1A): involved in, IEA

Further genes annotated to more specific terms (1):
FBH1

Identifier: GO:0072423
Synonyms: DNA damage checkpoint effector process; response to signal involved in DNA damage checkpoint
Parent terms: is a response to DNA integrity checkpoint signaling
Child terms with annotated genes: response to intra-S DNA damage checkpoint signaling (1)
